# decreased rate of adult locomotory behavior

Organism: Drosophila melanogaster
Source: FlyBase phenotype annotations (phenotypic class, or the anatomical structure affected)
Aspect: phenotypic class

Phenotype that is a decrease in any kind of rate (e.g. speed, frequency) of adult locomotory behavior (GO:0008344). 'adult locomotory behavior' is defined as: 'Locomotory behavior in a fully developed and mature organism.'.

Genes whose perturbation gives this phenotype (57):
- Aprt (Adenine phosphoribosyltransferase): Aprt<5> PMID:38700995
- Atg8a (Autophagy-related 8a): Atg8a<3-1> (progressive, recessive) PMID:38701988; Atg8a<EP362> PMID:38292423
- Atpalpha (Na pump alpha subunit): Atpα<TTTF> (dominant) PMID:38767491; Atpα<mut> (dominant) PMID:38767491; Atpα<I571T> PMID:38767491; 2 more
- aux (auxilin): aux<R927G> (progressive) PMID:40178224
- Bcat (Branched chain amino acid transaminase): Bcat<Δ> (dominant, conditional) PMID:39838082
- BckdhA (Branched chain keto acid dehydrogenase E1 subunit alpha): Bckdha<Δ> (dominant, conditional) PMID:39838082
- cert (ceramide transfer protein): cert<S149L> (conditional) PMID:36976648
- CG11109 (uncharacterized protein): Nsun6<Δ44> PMID:37226891
- CG1113 (uncharacterized protein): Fam161<N20> PMID:39255847; Fam161<N5> PMID:39255847
- CG14435 (uncharacterized protein): detr<1> (progressive) PMID:38360932; detr<MB05816> (progressive) PMID:38360932
- CG18135 (uncharacterized protein): CG18135<MZ4CM3> PMID:38957808
- CG2076 (uncharacterized protein): Tmbim5<KO> PMID:40973741
- CG31743 (uncharacterized protein): C4st<340> PMID:41062067
- CG3740 (uncharacterized protein): CG3740<CRISPR> (progressive) PMID:38335241
- CG42699 (uncharacterized protein): Cep162<1> PMID:38442096
- CG42795 (uncharacterized protein): blobby<null> PMID:39747038
- CG46280 (uncharacterized protein): Trabd<4> (progressive) PMID:38843396; Trabd<6> (progressive) PMID:38843396
- CG6040 (uncharacterized protein): CG6040<unspecified> PMID:28381612
- CG7156 (uncharacterized protein): Rps6kc1<MI12022> PMID:41130203
- Chchd2 (Coiled-coil-helix-coiled-coil-helix domain containing 2): Chchd2<null> PMID:39131911
- Cisd2 (CDGSH iron sulfur domain 2): Cisd<2-1> (progressive) PMID:38273330
- cmb (combover): cmb<KO> PMID:40396915
- Creld (Cysteine rich with EGF like domains): Creld<Δ51> PMID:35867795; Creld<12-2> PMID:35867795
- Crtc (CREB-regulated transcription coactivator): Crtc<25-3> PMID:39093699
- Csgalnact (Chondroitin sulfate N-acetylgalactosaminyltransferase): Csgalnact<212> PMID:41062067
- Dbct (Dihydrolipoamide branched chain transacylase E2): Dbct<Δ> (dominant, conditional) PMID:39838082
- fh (frataxin): fh<GAAs> PMID:38750879
- Gba1b (Glucocerebrosidase 1b): Gba1b<KO> PMID:38127816; Gba1b<D370S> PMID:39404383; Gba1b<L444P> PMID:39404383
- H (Hairless): H<mutNLS3NES> PMID:38790181; H<WA> PMID:38790181
- Ih (I[[h]] channel): Ih<e01599> PMID:28286469
- insc (inscuteable): insc<1235-G4> PMID:38589651; insc<K305R> (progressive) PMID:38589651
- mAcon1 (Mitochondrial aconitase 1): mAcon1<A259T> (dominant) PMID:38007539
- mir-137 (mir-137 stem loop): mir-137<KO> PMID:38252824; mir-137<CR> PMID:38252824
- mt:CoI (mitochondrial Cytochrome c oxidase subunit I): mt:CoI<T300I> (progressive) PMID:38242869
- Nab2 (Nuclear polyadenosine RNA-binding 2): Nab2<ex3> PMID:38985523
- Nazo (nazo): Nazo<KO> (progressive) PMID:38335241
- Nsun2 (NOP2-Sun domain family, member 2): Nsun2<5-2> PMID:39673800
- ntc (nutcracker): ntc<ms771> PMID:37535686
- park (parkin): park<1> PMID:37440574; park<25> PMID:37440574; park<25> PMID:35867795; 6 more
- Pink1 (PTEN-induced putative kinase 1): Pink1<B9> PMID:37626046; Pink1<B9> PMID:38273330; Pink1<B9> PMID:37535686; 2 more
- puc (puckered): puc<E69> (progressive) PMID:37086384
- pygo (pygopus): pygo<F773W> PMID:38892188
- Rab39 (Rab39): Rab39<hRAB39B.T168K> PMID:40178224
- Sh (Shaker): Sh<5> (progressive) PMID:37487086
- sl (small wing): sl<CR01192-TG4.0> (progressive) PMID:40862571
- sloth1 (sloth 1): sloth1<KO> PMID:36346220
- sloth2 (sloth 2): sloth2<KO> PMID:36346220
- sn (singed): sn<28> PMID:40553926; sn<X2> PMID:40553926
- snRNA:U1:82Eb (small nuclear RNA U1 at 82Eb): snRNA:U1:82Eb<Δ> PMID:37917726
- snRNA:U1:95Cb (small nuclear RNA U1 at 95C b): snRNA:U1:95Cb<Δ> PMID:37917726
- Synj (Synaptojanin): Synj<R258Q> (progressive) PMID:40178224
- Tango2 (Transport and Golgi organization 2): Tango2<G517> PMID:36502486
- tau (tau): tau<CR70012-TG4.0> PMID:39187706
- Tre1 (Trapped in endoderm 1): Tre1<FRT.Gal4> (somatic clone - tissue specific) PMID:38096817; Tre1<attP> PMID:38096817
- tty (tweety): tty<MI12269> PMID:37870193
- Uhg4 (U snoRNA host gene 4): Uhg4<208-ΔG> PMID:36451091; Uhg4<208-ΔA> PMID:36451091; Uhg4<208-ΔF> PMID:36451091
- vex (vexed): vex<MI09347> (progressive, recessive) PMID:36323700; vex<MI12354> (progressive, recessive) PMID:36323700; vex<MI01691> (progressive, recessive) PMID:36323700; 1 more

Further genes annotated to more specific terms (4):
tin, CG8176, stld, grunt

Identifier: FBcv:0007550
Synonyms: reduced rate of adult locomotory behavior
Parent terms: is a abnormal adult locomotory behavior; is a decreased rate of locomotory behavior
Child terms with annotated genes: decreased rate of adult walking behavior (4); decreased rate of flight behavior (2); decreased rate of jump response (1)
